# ZNF804B human tf ARCHS4 coexpression

Organism: Homo sapiens
Source: Enrichr library ARCHS4 TFs Coexp
Set type: genes whose expression correlates most with the named gene across public RNA-seq samples
Resource: http://amp.pharm.mssm.edu/archs4

Genes (299):
ABCD2, AC005795.1, AC007283.4, AC007318.5, AC008268.2, AC009963.5, AC017083.2, AC024560.3, AC026248.1, AC064850.4, AC092664.1, AC093166.3, AC098824.6, AC114812.9, AC243756.1, ADAT1, AGGF1P10, AGRP, AGTPBP1, AHI1, AKR1C7P, AKR1C8, AP1B1P1, ARHGEF19, ASCL2,
ASH1L, ATR, ATXN3, BAP1, BIN2P1, BLOC1S5-TXNDC5, BLOC1S6, BMP8A, BTF3L4P3, BTF3P2, BTF3P7, C12orf42, CARD16, CARINH, CASP8AP2, CCDC122, CCDC125, CCNJ, CFAP69, CFL1P4, CHCHD2P2, CHTOP, CTA-313A17.2, CTB-147C22.3, CTD-2182N23.1,
CTD-2267D19.4, CTD-2290P7.1, CTD-2313D3.1, CTD-2331H12.8, CTD-2501B8.5, CYP7A1, DENND1A, DENND4A, DOP1A, DRGX, DUTP2, DUX4L18, DUX4L19, EFCAB11, FAM228B, FBXO15, FDPSP2, FDPSP8, FMO6P, FOXD4L5, FOXE1, FRMPD1, FSIP2, GADL1, GAPT,
GDPGP1, GLT8D1, GLUD1P2, GLUD1P3, GOLM2, GPR75, GPRASP3P1, GTF2E1, GTF2H1, GUCY2D, GZMA, H2BC20P, HINT1P1, HLA-L, HLA-U, HMGA1P2, HMGN2P7, HMGN2P9, HNRNPA1P37, HNRNPA1P63, HNRNPA1P64, HNRNPA3P10, HNRNPA3P2, HNRNPA3P3, HNRNPLP2,
HTR1DP1, IGFL4, IGHEP2, IGHV1OR15-1, IPO7P1, ITGAE, IYD, KB-1582A10.1, KCTD9P1, KLHL20, KRTAP4-16, LINC02898, LIPG, MAPK6P4, MED9, METTL15P1, METTL16, MIX23P3, MPP4, MSNP1, MTND5P19, MYL12BP2, MYL6BP1, NCBP3, NDUFAF4P1,
NDUFB5P1, NEGR1, NEK1, NHLRC4, NPIPB8, NPM1P11, NUTF2P6, NUTM2B, OR6M1, OR9N1P, PARP15, PAX8, PDCD5P2, PES1P1, PKHD1L1, PLEKHA1, PPIAL4E, PPIAP19, PPIP5K1, PPIP5K2, PRELID1P3, PRKY, PSMA2P3, PTCD2, PTPN2P1,
PVRIG2P, PZP2P, RAB1C, RAB6C-AS1, RARRES2P1, RBBP4P3, RBM22P2, REXO1L1P, RFX8, RGL4, ROCK1P1, RP1-223H12.5, RP1-232L22__B.1, RP1-249H1.3, RP1-27O5.3, RP11-10F11.4, RP11-1275J23.3, RP11-146E13.5, RP11-153M7.3, RP11-190G13.4, RP11-211N8.6, RP11-214N16.2, RP11-216L13.17, RP11-266L9.1, RP11-271K11.5,
RP11-294C11.4, RP11-297L17.6, RP11-316K19.3, RP11-355O1.7, RP11-383G6.4, RP11-389O22.5, RP11-3K16.1, RP11-415I12.1, RP11-415K20.1, RP11-432B6.3, RP11-453D16.2, RP11-455G16.1, RP11-481H12.1, RP11-512M8.5, RP11-526A4.1, RP11-545M17.3, RP11-555K12.2, RP11-62H7.2, RP11-62H7.3, RP11-641A6.5, RP11-641C17.1, RP11-671E7.1, RP11-69H7.2, RP11-708H21.1, RP11-74E24.2,
RP11-77I22.4, RP11-793H13.10, RP11-802O23.4, RP11-804M7.1, RP11-810O3.2, RP11-844G16.1, RP13-383K5.4, RP13-444K19.1, RP5-1115A15.2, RP5-1132H15.2, RPL15P4, RPL22P11, RPL23AP28, RPL23AP59, RPL23AP60, RPL23AP63, RPL23AP88, RPL7P53, RPS12P2, RPS26P56, RPSAP45, SEC23IP, SECISBP2, SETP14, SHISA9,
SIGLECL1, SLC26A4, SLC26A7, SLC35G3, SLC7A5P2, SLFN12L, SMARCE1P3, SMC6, SOD1P3, SPMIP4, STOML1, STPG4, SULT1B1, TAF12, TAS1R3, TASL, TATDN3, TCEA1P2, TCEANC2, TCP10L2, TDRD15, TECRP2, TECTA, TEX13C, TG,
TMEM182, TMEM221, TNFSF12-TNFSF13, TOMM20P2, TPM3P2, TPM3P8, TPO, TRAJ12, TRAJ31, TRAJ6, TRAV1-2, TRAV26-1, TRAV3, TRBC2, TRBJ1-1, TRBJ2-2, TRBV7-2, TRBV7-3, TRBV7-5, TRBV7-6, TRGC1, TRGJP1, TRGV8, TRIM60, TSHR,
TSPY2, TSPY3, TTC14, TULP1, UBA52P8, UBE2D3P1, ULK4, USP26, VDAC2P1, WWP1P1, XPO6P1, XPOTP1, XXCOS-LUCA11.5, XXYAC-YRM2136_A.2, YTHDC2, YWHAZP6, ZC3H11D, ZNF300, ZNF397, ZNF439, ZNF587, ZNF670-ZNF695, ZNF890P, ZNRF2P1
